Erinaceus europaeus: curated Gene Ontology annotations
Source: UniProt-GOA
Evidence codes: IPI physical interaction; ISS sequence or structural similarity

SMN-Sm protein complex (cellular component, GO:0034719)
- SNRPB (Small nuclear ribonucleoprotein-associated protein B'): part of, ISS

U1 snRNP (cellular component, GO:0005685)
- SNRPB: part of, ISS

U2-type catalytic step 2 spliceosome (cellular component, GO:0071007)
- SNRPB: part of, ISS

U2-type precatalytic spliceosome (cellular component, GO:0071005)
- SNRPB: part of, ISS

U2-type spliceosomal complex (cellular component, GO:0005684)
- SNRPB: part of, ISS

U4 snRNP (cellular component, GO:0005687)
- SNRPB: part of, ISS

U4/U6 x U5 tri-snRNP complex (cellular component, GO:0046540)
- SNRPB: part of, ISS

U7 snRNP (cellular component, GO:0005683)
- SNRPB: part of, ISS

anchoring junction (cellular component, GO:0070161)
- GJA1 (Gap junction alpha-1 protein): located in, ISS

apical plasma membrane (cellular component, GO:0016324)
- AQP2 (Aquaporin-2): located in, ISS
- GJA1: located in, ISS

basolateral plasma membrane (cellular component, GO:0016323)
- AQP2: located in, ISS

cell junction (cellular component, GO:0030054)
- GJA1: located in, ISS

cell surface (cellular component, GO:0009986)
- ADRA2B (Alpha-2B adrenergic receptor): located in, ISS

connexin complex (cellular component, GO:0005922)
- GJA1: part of, ISS

cytoplasm (cellular component, GO:0005737)
- CRYAA (Alpha-crystallin A chain): located in, ISS

cytoplasmic vesicle membrane (cellular component, GO:0030659)
- AQP2: located in, ISS

cytosol (cellular component, GO:0005829)
- SNRPB: located in, ISS

endoplasmic reticulum (cellular component, GO:0005783)
- GJA1: located in, ISS

extracellular region (cellular component, GO:0005576)
- PPY (Pancreatic polypeptide): located in, ISS

gap junction (cellular component, GO:0005921)
- GJA1: located in, ISS

intercalated disc (cellular component, GO:0014704)
- GJA1: located in, ISS

methylosome (cellular component, GO:0034709)
- SNRPB: part of, ISS

mitochondrial inner membrane (cellular component, GO:0005743)
- MT-CYB (Cytochrome b): located in, ISS

mitochondrion (cellular component, GO:0005739)
- GJA1: located in, ISS

nucleus (cellular component, GO:0005634)
- SNRPB: located in, ISS
- CRYAA: located in, ISS

plasma membrane (cellular component, GO:0005886)
- ADRA2B: located in, ISS
- AQP2: located in, ISS
- GJA1: located in, ISS

sarcoplasm (cellular component, GO:0016528)
- MB (Myoglobin): located in, ISS

mRNA splicing, via spliceosome (biological process, GO:0000398)
- SNRPB: involved in, ISS

microtubule-based transport (biological process, GO:0099111)
- GJA1: involved in, ISS

negative regulation of cell growth (biological process, GO:0030308)
- GJA1: involved in, ISS

protein homotetramerization (biological process, GO:0051289)
- AQP2: involved in, ISS

removal of superoxide radicals (biological process, GO:0019430)
- MB: involved in, ISS

spliceosomal snRNP assembly (biological process, GO:0000387)
- SNRPB: involved in, ISS

water transport (biological process, GO:0006833)
- AQP2: involved in, ISS

gap junction hemi-channel activity (molecular function, GO:0055077)
- GJA1: enables, ISS

nitrite reductase activity (molecular function, GO:0098809)
- MB: enables, ISS

oxygen carrier activity (molecular function, GO:0005344)
- MB: enables, ISS

peroxidase activity (molecular function, GO:0004601)
- MB: enables, ISS

protein binding (molecular function, GO:0005515)
- ACE2 (Angiotensin-converting enzyme): enables, IPI with UniProtKB:P0DTC2 PMID:34018203

water channel activity (molecular function, GO:0015250)
- AQP2: enables, ISS
